Organism: Homo sapiens
Source: KEA3, NetworKIN library
Content: substrates predicted by NetworKIN

Predicted substrates (204):
AATF, ABI1, ABL2, ABRAXAS1, APC, AR, ASPM, ATM, ATRIP, ATRX, ATXN2, AURKA, BARD1, BCL2, BCR, BID, BLM, BNIP3, BNIP3L, BRCA1, BRCA2, BUB1, BUB1B, CABLES1, CASP6,
CASP8, CCND1, CCNE1, CDC20, CDC25A, CDC25B, CDC5L, CDH2, CDK7, CDKN1B, CEBPZ, CHD4, CHEK1, CLASP1, CLK3, CLSPN, COP1, CREB1, CREBBP, CSNK1D, CSNK1E, CSNK2A1, CTBP1, CTNNA1, CTNNB1,
DBF4, DCLRE1C, DCUN1D1, DDB2, DDX4, DHX9, DOK1, E2F1, EPHA2, EPHA3, EPRS1, ERC1, ERCC6, EXO1, FANCA, FANCC, FANCD2, FANCI, FUS, GINS2, GTF2F1, GTSE1, H2AX, HDAC1, HNF4A,
HSP90AA1, HSPA4, HSPA8, HSPA9, HSPB1, IKBKG, INTS2, IRS1, JUN, KPNA2, KRT5, KRT8, LEO1, LIG4, LMNA, MAF1, MAP1B, MAPK14, MCM10, MCM2, MCM4, MCM6, MCM7, MDM4, MED1,
MED17, MEN1, MRE11, MSH2, MSH3, MSH6, MTOR, NBN, NCOA2, NDRG1, NUP107, NUP133, NUP214, ORC1, ORC6, PA2G4, PALB2, PARP1, PHB1, PIN1, PLK1, PMS2, POLE, POLH, POLR2I,
PRKCD, PRKDC, PTGES3, PTPN12, PXN, RAD17, RAD18, RAD23A, RAD50, RAD51, RAD51AP1, RAD52, RAD9A, RASSF1, RBBP6, RBBP8, RBL2, REV3L, RFC3, RIN1, RNF20, RPA1, RPA2, RUVBL2, SETD2,
SFN, SIAH1, SIK1, SLC4A1, SMC1A, SMG1, SNW1, SP1, SPAG9, SRC, SRCAP, SSBP1, SSRP1, STAT3, STK11, TAF11, TAF1C, TAOK1, TAOK3, TCEA1, TCF20, TERF1, TERF2, TERF2IP, TIGAR,
TIMELESS, TIPIN, TOP1, TOP2A, TOPBP1, TOPORS, TP53, TP53BP1, TP63, TRIM28, TSC1, TSC2, UBA1, UBE3A, UBE4B, UBR5, UBTF, UIMC1, USP28, VHL, VRK1, WDHD1, WRAP53, WRN, XPA,
XPC, XPO1, XRCC1, XRCC3

Kinase: ATR (ATR checkpoint kinase)
